Organism: Homo sapiens
Source: miEAA, NPInter mature

microRNAs (11):
hsa-miR-134-5p hsa-miR-136-3p hsa-miR-145-3p hsa-miR-217-5p hsa-miR-3118 hsa-miR-382-5p hsa-miR-4676-3p hsa-miR-490-3p hsa-miR-758-3p hsa-miR-876-5p hsa-miR-892c-3p

microRNA set: SLC9A9
